Organism: Xenopus tropicalis
Source: Gene Ontology annotations
Aspect: cellular component
Evidence codes: ISS sequence or structural similarity

Genes annotated directly (1):
- borcs5 (BLOC-1 related complex subunit 5): part of, ISS

GO term: plus-end kinesin complex
Any complex that includes a dimer of molecules from the kinesin superfamily and any associated proteins, and moves towards the plus end of a microtubule.
Identifier: GO:0005873
Parent terms: is a kinesin complex
